Organism: Homo sapiens
Source: Harmonizome dataset HPO Gene-Disease Associations
Set type: phenotype
Association: gene-phenotype associations by mapping disease genes to disease phenotypes
Measurement: association by data aggregation

Genes (75):
- CLCN5 (Cl-/H+ antiporter 5)
- COL9A3 (collagen type IX alpha 3 chain)
- PTCH2 (patched 2)
- THRB (thyroid hormone receptor beta)
- PRKAR1A (protein kinase cAMP-dependent type I regulatory subunit alpha)
- KIF22 (kinesin family member 22)
- PEX16 (peroxisomal biogenesis factor 16)
- PEX13 (peroxisomal biogenesis factor 13)
- PEX12 (peroxisomal biogenesis factor 12)
- COMP (cartilage oligomeric matrix protein)
- PIGV (phosphatidylinositol glycan anchor biosynthesis class V)
- RUNX2 (RUNX family transcription factor 2)
- PEX1 (peroxisomal biogenesis factor 1)
- GGCX (gamma-glutamyl carboxylase)
- AGPS (alkylglycerone phosphate synthase)
- ORC1 (origin recognition complex subunit 1)
- CHST3 (carbohydrate sulfotransferase 3)
- BMPER (BMP binding endothelial regulator)
- LBR (lamin B receptor)
- SBDS (SBDS ribosome maturation factor)
- MGP (matrix Gla protein)
- FIG4 (FIG4 phosphoinositide 5-phosphatase)
- GSC (goosecoid homeobox)
- ORC6 (origin recognition complex subunit 6)
- PEX14 (peroxisomal biogenesis factor 14)
- SLC35D1 (solute carrier family 35 member D1)
- TRPV4 (transient receptor potential cation channel subfamily V member 4)
- ALPL (alkaline phosphatase, biomineralization associated)
- CANT1 (calcium activated nucleotidase 1)
- CYP27B1 (cytochrome P450 family 27 subfamily B member 1)
- XYLT1 (xylosyltransferase 1)
- SUFU (SUFU negative regulator of hedgehog signaling)
- HSPG2 (heparan sulfate proteoglycan 2)
- FLNA (filamin A)
- NKX3-2 (NK3 homeobox 2)
- PEX3 (peroxisomal biogenesis factor 3)
- MATN3 (matrilin 3)
- SLC34A3 (solute carrier family 34 member 3)
- HOXA13 (homeobox A13)
- PEX6 (peroxisomal biogenesis factor 6)
- DDR2 (discoidin domain receptor tyrosine kinase 2)
- EIF2AK3 (eukaryotic translation initiation factor 2 alpha kinase 3)
- GPC3 (glypican 3)
- SOX9 (SRY-box transcription factor 9)
- NSDHL (NAD(P) dependent 3-beta-hydroxysteroid dehydrogenase NSDHL)
- PTCH1 (patched 1)
- CD96 (CD96 molecule)
- NEU1 (neuraminidase 1)
- IHH (Indian hedgehog signaling molecule)
- DYM (dymeclin)
- NFIX (nuclear factor I X)
- PEX19 (peroxisomal biogenesis factor 19)
- PEX10 (peroxisomal biogenesis factor 10)
- PEX2 (peroxisomal biogenesis factor 2)
- RMRP (RNA component of mitochondrial RNA processing endoribonuclease)
- FLNB (filamin B)
- PTH1R (parathyroid hormone 1 receptor)
- PEX5 (peroxisomal biogenesis factor 5)
- LFNG (LFNG O-fucosylpeptide 3-beta-N-acetylglucosaminyltransferase)
- EBP (EBP cholestenol delta-isomerase)
- INPPL1 (inositol polyphosphate phosphatase like 1)
- RNU4ATAC (RNA, U4atac small nuclear)
- WNT3 (Wnt family member 3)
- DHCR7 (7-dehydrocholesterol reductase)
- GUSB (glucuronidase beta)
- ARSL (arylsulfatase L)
- SLC26A2 (solute carrier family 26 member 2)
- PEX26 (peroxisomal biogenesis factor 26)
- CYP2R1 (cytochrome P450 family 2 subfamily R member 1)
- TRIP11 (thyroid hormone receptor interactor 11)
- COL2A1 (collagen type II alpha 1 chain)
- PEX11B (peroxisomal biogenesis factor 11 beta)
- B3GALT6 (beta-1,3-galactosyltransferase 6)
- VDR (vitamin D receptor)
- PEX7 (peroxisomal biogenesis factor 7)

Set: abnormal enchondral ossification
An abnormality of the process of endochondral ossification, which is a type of replacement ossification in which bone tissue replaces cartilage. (Human Phenotype Ontology, HP_0003336)
Link: http://compbio.charite.de/hpoweb/showterm?id=HP:0003336
